MALACHITE GREEN
Homo sapiens, DSigDB

Evidence: text mining of abstracts

Genes named with it (7):
- ATP8A2 (ATPase phospholipid transporting 8A2): PMID 22507377, 24623690, 22705940, 22348056, 23901069, 22497853
- BBS9 (Bardet-Biedl syndrome 9): PMID 20963483, 25069333, 24583201, 24866565, 22542891
- APRT (adenine phosphoribosyltransferase): PMID 21091726, 22522649, 24623690, 20971056, 21853082, 22348056
- MPO (myeloperoxidase): PMID 23323052, 23604969, 20153961, 20437182, 23402438
- SLC7A1 (solute carrier family 7 member 1): PMID 23076635, 19651715, 20061488, 23852297, 23852297, 23037998
- REG3A (regenerating family member 3 alpha): PMID 24144488, 22522649, 24692717, 22348056, 22348056, 24887587
- ATP1B1 (ATPase Na+/K+ transporting subunit beta 1): PMID 24486109, 23403421, 22705940, 22348056, 23901069, 24489152
